WNT10A
Homo sapiens, miEAA, miRTarBase mature

microRNAs (26):
hsa-miR-1231 hsa-miR-1285-3p hsa-miR-130a-3p hsa-miR-19a-3p hsa-miR-19b-3p hsa-miR-203b-3p hsa-miR-27a-5p hsa-miR-2909 hsa-miR-3120-5p hsa-miR-3187-5p hsa-miR-361-3p hsa-miR-378a-3p hsa-miR-378g hsa-miR-3911 hsa-miR-4455 hsa-miR-4486 hsa-miR-4539 hsa-miR-4690-3p hsa-miR-4724-5p hsa-miR-5189-5p hsa-miR-5685 hsa-miR-6081 hsa-miR-612 hsa-miR-6752-5p hsa-miR-6860
hsa-miR-7847-3p
